Organism: Mus musculus
Source: miEAA, miRWalk GO mature

microRNAs (13):
mmu-miR-136-5p, mmu-miR-150-5p, mmu-miR-15a-5p, mmu-miR-16-5p, mmu-miR-181a-5p, mmu-miR-184-3p, mmu-miR-20b-5p, mmu-miR-30e-5p, mmu-miR-324-3p, mmu-miR-340-5p, mmu-miR-425-5p, mmu-miR-758-3p, mmu-miR-93-5p

microRNA set: GO0002092 positive regulation of receptor internalization
